Gene list: TG(24:0/20:4(8Z,11Z,14Z,17Z)/22:5(4Z,7Z,10Z,13Z,16Z))
Species: Homo sapiens
Database: Harmonizome dataset HMDB Metabolites of Enzymes
Link: http://www.hmdb.ca/metabolites/HMDB47621
Set type: metabolite
Association: protein-metabolite associations by manual literature curation
Measurement: association by literature curation

Genes (34):
APOA1, APOA4, APOA5, APOB, APOC3, APOE, CD36, CEL, CES1, CETP, CPT1A, CPT1B, CPT2, DGAT1, DGAT2, LIPA, LIPC, LIPE, LIPF, LIPG, LPL, MGLL, MOGAT1, MOGAT2, MOGAT3,
MTTP, P4HB, PLB1, PNLIP, PNLIPRP1, PNLIPRP2, PNPLA3, PNPLA4, SLC27A1
